Structure: MSaaaaap
Species: Caenorhabditis elegans
Database: Alliance of Genome Resources curated wild-type expression
Description: embryonic cell
Identifier: WBbt:0006609
Parent terms: is a embryonic cell

Genes expressed here (2):
- egl-18 (Putative transcription factor egl-18): (Nematoda Life Stage, in situ reporter) PMID:11532911
- elt-6 (Transcription factor elt-6): (Nematoda Life Stage, in situ reporter) PMID:11532911
